Gene-disease associations from all sources, text mining included, DisGeNET
Organism: Homo sapiens
Each line gives the genes, then the name.

AGTR2, HNF1B -> Ureterovesical junction obstruction
FERMT1 -> Urethral Neoplasms
TP53 -> Urethral Squamous Cell Carcinoma
PLD1 -> Urethral diverticulum
CHRM3 -> Urethral obstruction sequence
GLI3 -> Urethrorectal fistula
CIT, ZNF521, ADAMTS16, LINC01516, LINC02422 -> Urge Incontinence
ATRX, DAXX, DSTYK -> Urgent desire for stool
HPRT1, PRPS1, SLC22A12, ZNF365 -> Uric acid renal calculus
HPRT1, PRPS1, SLC22A12, SLC12A3, ZNF365 -> Uric acid urolithiasis
NT5C3A -> Uridine 5-Prime Monophosphate Hydrolase Deficiency, Hemolytic Anemia due to
G6PD, NT5C3A -> Uridine monophosphate hydrolase deficiency
ALK, ATIC, HNRNPA1 -> Urinary Bladder Inflammatory Myofibroblastic Tumor
CHRM2 -> Urinary Bladder Neurogenesis
CALCR, ITIH3, VDR -> Urinary Calculi
NEU1 -> Urinary excretion of sialylated oligosaccharides
IDS, IDUA -> Urinary glycosaminoglycan excretion
BCL2 -> Urinary outflow obstruction
TLR4 -> Urinary tract inflammation
UROC1 -> Urocanase deficiency
CYP19A1 -> Urogenital atrophy
UROD -> Uroporphyrinogen decarboxylase deficiency
CYP1A2, UROD, AHR, PPIG -> Uroporphyrinuria
TP53 -> Urothelial cancer of renal pelvis
SERPINA3, PLCG2, TRPM8, NLRP12 -> Urticaria due to cold
NLRC4, NLRP3 -> Urticaria due to cold and heat
TSLP -> Urticaria medicamentosa
ADA2 -> Urticarial plaque
MPO -> Urticarial vasculitis
PCDH15 -> Usher Syndrome, Type IF
USH1C, ABCC8 -> Usher syndrome, type 1C
CDH23, PCDH15, ALMS1, CDHR1 -> Usher syndrome, type 1D
PCDH15, COCH -> Usher syndrome, type 1F
ADGRV1, PDZD7, SLC4A7, LUCAT1 -> Usher syndrome, type 2C
BRCA1, BRCA2 -> Usual ductal hyperplasia of breast
COL3A1 -> Uterine Cervical Incompetence
ERBB2, GSTM1, GSTT1, TP53, HPGDS -> Uterine Corpus Cancer
IL13 -> Uterine Corpus Dissecting Leiomyoma
COL3A1, NDP, TGFBR1, TGFBR2 -> Uterine Rupture
CENPB -> Uterine dysfunction
